facial nerve structural organization
Rattus norvegicus, Gene Ontology annotations

The process that contributes to the act of creating the structural organization of the facial nerve. This process pertains to the physical shaping of a rudimentary structure. This sensory and motor nerve supplies the muscles of facial expression and the expression and taste at the anterior two-thirds of the tongue. The principal branches are the superficial ophthalmic, buccal, palatine and hyomandibular. The main trunk synapses within pterygopalatine ganglion in the parotid gland and this ganglion then gives of nerve branches which supply the lacrimal gland and the mucous secreting glands of the nasal and oral cavities.

Identifier: GO:0021612
Synonyms: facial nerve structural organisation
Parent terms: is a cranial nerve structural organization; part of facial nerve morphogenesis
Aspect: biological process
Evidence codes: IEA electronic annotation; ISO sequence orthology; ISS sequence or structural similarity

Genes annotated directly (6):
- Egr2 (early growth response 2): acts upstream of or within, ISO | involved in, ISS; ISO
- Hoxb1 (homeo box B1): acts upstream of or within, ISO
- Sema3a (semaphorin 3A): involved in, ISO
- Nrp2 (neuropilin 2): involved in, ISO
- Hoxa1 (homeobox A1): acts upstream of or within, ISO
- Hoxb2 (homeobox B2): acts upstream of or within, ISO

Genes annotated directly: involved in, IEA; ISO (4):
- Nrp1 (neuropilin 1)
- Plxna3 (plexin A3)
- Plxna4 (plexin A4)
- Sema3f (semaphorin 3F)
